Organism: Mus musculus
Source: Mouse Genome Informatics, Mammalian Phenotype annotations of single-gene genotypes

Genes whose perturbation gives this phenotype (57):
- Tmem107 (transmembrane protein 107): Tmem107<tm1Lex>/Tmem107<tm1Lex> PMID:28954202
- Foxe1 (forkhead box E1): Foxe1<tm1Rdl>/Foxe1<tm1Rdl> PMID:9697704
- Foxf2 (forkhead box F2): Foxf2<tm1Miu>/Foxf2<tm1Miu> PMID:12812790
- Kcnj13 (potassium inwardly-rectifying channel, subfamily J, member 13): Kcnj13<tm1(KOMP)Vlcg>/Kcnj13<tm1(KOMP)Vlcg> PMID:26402555
- Nedd4 (neural precursor cell expressed, developmentally down-regulated 4): Nedd4<Gt(XA209)Byg>/Nedd4<Gt(XA209)Byg> PMID:24080509
- Fgfr2 (fibroblast growth factor receptor 2): Fgfr2<tm1Schl>/Fgfr2<tm1Schl> PMID:17132737; Fgfr2<tm2Schl>/Fgfr2<tm2Schl> PMID:17132737
- Sox2 (SRY (sex determining region Y)-box 2): Sox2<tm1Lpev>/Sox2<tm4Lpev> PMID:23638914
- Golgb1 (golgin B1): Golgb1<m1Lanyu>/Golgb1<m1Lanyu> PMID:27226319; Golgb1<em8Lanyu>/Golgb1<em8Lanyu> PMID:27226319; Golgb1<em33Lanyu>/Golgb1<em33Lanyu> PMID:27226319
- Pax9 (paired box 9): Pax9<tm1.1(Osr2)Jian>/Pax9<tm1.1(Osr2)Jian> PMID:21420399
- Sox5 (SRY (sex determining region Y)-box 5): Sox5<tm2.1Vlf>/Sox5<tm2.1Vlf> PMID:18543318
- Mn1 (Mn1 proto-oncogene, transcriptional regulator): Mn1<tm1Ecz>/Mn1<tm1Ecz> PMID:15870292
- Chrd (chordin): Chrd<tm1Emdr>/Chrd<tm1Emdr> PMID:12810603
- Satb2 (special AT-rich sequence binding protein 2): Satb2<tm1Rug>/Satb2<tm1Rug> PMID:16751105
- Esrp1 (epithelial splicing regulatory protein 1): Esrp1<tm1.2Rpc>/Esrp1<tm1.2Rpc> PMID:32253237
- Six2 (sine oculis-related homeobox 2): Six2<tm3(EGFP/cre/ERT2)Amc>/Six2<tm3(EGFP/cre/ERT2)Amc> PMID:31765609
- Sp8 (trans-acting transcription factor 8): Sp8<tm1Smb>/Sp8<tm1Smb> PMID:23872235
- Br (brachyrrhine): Br/Br PMID:9482226
- Pds5b (PDS5 cohesin associated factor B): Pds5b<tm1Jmi>/Pds5b<tm1Jmi> PMID:17652350
- Rere (arginine glutamic acid dipeptide (RE) repeats): Rere<eyes3>/Rere<om> PMID:33772547
- Trps1 (transcriptional repressor GATA binding 1): Trps1<tm1.1Shiv>/Trps1<tm1.1Shiv> PMID:31130868
- Crk (Crk proto-oncogene, adaptor protein): Crk<tm1.1Cur>/Crk<tm1.1Cur> PMID:16880535
- Tbx1 (T-box 1): Tbx1<tm1.1Dsr>/Tbx1<tm1.1Dsr> PMID:15469978; Tbx1<tm1Bem>/Tbx1<tm1Bem> PMID:15190012
- Gsk3b (glycogen synthase kinase 3 beta): Gsk3b<tm1Grc>/Gsk3b<tm1Grc> PMID:17293880; Gsk3b<tm1Grc>/Gsk3b<tm1Jrw> PMID:17293880; Gsk3b<tm1Jrw>/Gsk3b<tm1Jrw> PMID:17293880; 1 more
- Vax1 (ventral anterior homeobox 1): Vax1<tm1Pgr>/Vax1<tm1Pgr> PMID:28771384
- Pdgfra (platelet derived growth factor receptor, alpha polypeptide): Pdgfra<tm5Sor>/Pdgfra<tm5Sor> PMID:11782318
- Hoxa2 (homeobox A2): Hoxa2<tm1Grid>/Hoxa2<tm1Grid> PMID:19653318
- Runx2 (runt related transcription factor 2): Runx2<tm1Mjo>/Runx2<tm1Mjo> PMID:14688224
- Inpp5e (inositol polyphosphate-5-phosphatase E): Inpp5e<tm1.2Ssch>/Inpp5e<tm1.2Ssch> PMID:19668215
- Bmp7 (bone morphogenetic protein 7): Bmp7<tm1.2Dgra>/Bmp7<tm1.2Dgra> PMID:19127565
- Gab1 (growth factor receptor bound protein 2-associated protein 1): Gab1<tm3Wbm>/Gab1<tm3Wbm> PMID:17881575; Gab1<tm2Wbm>/Gab1<tm2Wbm> PMID:17881575
- Rspo2 (R-spondin 2): Rspo2<tm1Suda>/Rspo2<tm1Suda> PMID:19233133
- Dph1 (diphthamide biosynthesis 1): Dph1<tm2Bhr>/Dph1<tm2Bhr> PMID:24895408; Dph1<em1Swei>/Dph1<em2Swei> PMID:38671004
- Prickle1 (prickle planar cell polarity protein 1): Prickle1<m2Ingm>/Prickle1<m2Ingm> PMID:24689077
- Pds5a (PDS5 cohesin associated factor A): Pds5a<Gt(RRM243)Byg>/Pds5a<Gt(RRM243)Byg> PMID:19412548; Pds5a<Gt(RRM243)Byg>/Pds5a<+> PMID:19412548
- Itgb8 (integrin beta 8): Itgb8<tm1Lfr>/Itgb8<tm1Lfr> PMID:12050137
- Hand2 (heart and neural crest derivatives expressed 2): Hand2<tm1Cse>/Hand2<tm1Dsr> PMID:19341725
- Gskip (GSK3B interacting protein): Gskip<tm1.2Ekn>/Gskip<tm1.2Ekn> PMID:26582204
- Lhx8 (LIM homeobox protein 8): Lhx8<tm1Lmgd>/Lhx8<tm1Lmgd> PMID:10611327
- Cdkn1c (cyclin dependent kinase inhibitor 1C): Cdkn1c<tm1Bbd>/Cdkn1c<tm1Bbd> PMID:9136926; Cdkn1c<tm1Sje>/Cdkn1c<tm1Sje> PMID:9144284
- Gad1 (glutamate decarboxylase 1): Gad1<tm1Mrc>/Gad1<tm1Mrc> PMID:9326630
- Sox11 (SRY (sex determining region Y)-box 11): Sox11<tm1Weg>/Sox11<tm1Weg> PMID:15254231
- Pak1ip1 (PAK1 interacting protein 1): Pak1ip1<mray>/Pak1ip1<mray> PMID:23935987
- Gas1 (growth arrest specific 1): Gas1<tm1Fan>/Gas1<tm1Fan> PMID:17525797
- Phc1 (polyhomeotic 1): Phc1<tm1Os>/Phc1<tm1Os> PMID:9367423
- Kcnj2 (potassium inwardly-rectifying channel, subfamily J, member 2): Kcnj2<tm1Swz>/Kcnj2<tm1Swz> PMID:10904001
- Grb2 (growth factor receptor bound protein 2): Grb2<tm2Paw>/Grb2<tm2Paw> PMID:11369229
- Loxl3 (lysyl oxidase-like 3): Loxl3<tm1.1Jgao>/Loxl3<tm1.1Jgao> PMID:26307084
- Dhcr7 (7-dehydrocholesterol reductase): Dhcr7<tm1Fdp>/Dhcr7<tm1Fdp> PMID:11230174
- Itgav (integrin alpha V): Itgav<tm1Hyn>/Itgav<tm1Hyn> PMID:9827803
- Eh (hairy ears): Eh/Eh PMID:17520166
- Cask (calcium/calmodulin dependent serine protein kinase): Cask<Tg(Bnlf1)1Wln>/Y PMID:8494785
- Zeb1 (zinc finger E-box binding homeobox 1): Zeb1<Tw>/Zeb1<Tw> PMID:10669096
- Pdgfc (platelet-derived growth factor, C polypeptide): Pdgfc<tm1.1Hdin>/Pdgfc<tm1.1Hdin> PMID:17941048
- Osr2 (odd-skipped related 2): Osr2<tm1Jian>/Osr2<tm1Jian> PMID:15175245
- Bnc2 (basonuclin zinc finger protein 2): Bnc2<Gt(pU21)18Imeg>/Bnc2<Gt(pU21)18Imeg> PMID:19706529
- Chuk (conserved helix-loop-helix ubiquitous kinase): Chuk<tm1Ver>/Chuk<tm1Ver> PMID:10346820
- Luzp1 (leucine zipper protein 1): Luzp1<tm1Acch>/Luzp1<tm1Acch> PMID:18801334

Phenotype: palatal shelves fail to meet at midline
polarized growth towards the midline following palatal shelf elevation does not occur
Identifier: MP:0009888
Parent terms: is a abnormal palatal shelf fusion at midline
